GOMF_FOLIC_ACID_BINDING
Mus musculus, MSigDB 2026.2.Mm, GO molecular function

folic acid binding

Exact source: GO:0005542

Members (13):
Dhfr Dmgdh Folr1 Folr2 Ftcd Gnmt Mthfs Mthfsl Mtr Sardh Slc19a1 Tyms Uros
